quaternary ammonium group transport (GO:0015697)
Mus musculus, miEAA, GO Annotations indirect mature

microRNAs (14):
mmu-miR-466a-5p, mmu-miR-466d-5p, mmu-miR-297a-5p, mmu-miR-1187, mmu-miR-466l-5p, mmu-miR-466e-5p, mmu-miR-466k, mmu-miR-511-3p, mmu-miR-1198-5p, mmu-miR-694, mmu-miR-466i-5p, mmu-miR-297b-5p, mmu-miR-297c-5p, mmu-miR-466p-5p
